GO term: positive regulation of establishment of protein localization to telomere
Species: Macaca mulatta
Database: Gene Ontology annotations
Description: Any process that activates or increases the frequency, rate or extent of establishment of protein localization to telomere.
Identifier: GO:1904851
Synonyms: positive regulation of establishment of protein localisation to telomere; positive regulation of establishment of protein localization to chromosome, telomeric region; up regulation of establishment of protein localisation to telomere; up regulation of establishment of protein localization to chromosome, telomeric region; up regulation of establishment of protein localization to telomere; up-regulation of establishment of protein localisation to telomere
Parent terms: is a regulation of establishment of protein localization to telomere; is a positive regulation of establishment of protein localization
Regulates: positively regulates establishment of protein localization to telomere
Aspect: biological process
Evidence codes: IEA electronic annotation

Genes annotated directly (1):
- WRAP53 (WD repeat containing antisense to TP53): involved in, IEA
